Organism: Homo sapiens
Source: GenCC gene-disease validity submissions

Genes (1):
- TRIM71 (tripartite motif containing 71): limited (autosomal dominant, Ambry Genetics); strong (autosomal dominant, Ambry Genetics); strong (autosomal dominant, Labcorp Genetics (formerly Invitae)) PMID:19098426 PMID:29216221; strong (autosomal dominant, PanelApp Australia) PMID:29983323 PMID:30975633; 1 more

Disease: hydrocephalus, congenital communicating, 1
Identifier: MONDO:0032862
